Organism: Homo sapiens
Source: Enrichr library DSigDB
Set type: genes related to a drug: targets, kinase assay hits, perturbation signatures and literature links
Resource: http://tanlab.ucdenver.edu/DSigDB/DSigDBv1.0/

Genes (15):
- TNF (tumor necrosis factor)
- IL1B (interleukin 1 beta)
- LTC4S (leukotriene C4 synthase)
- CFTR (CF transmembrane conductance regulator)
- DRD1 (dopamine receptor D1)
- GLP1R (glucagon like peptide 1 receptor)
- PDE4A (phosphodiesterase 4A)
- DRD2 (dopamine receptor D2)
- ADRB2 (adrenoceptor beta 2)
- SELE (selectin E)
- CXCL10 (C-X-C motif chemokine ligand 10)
- AREG (amphiregulin)
- IL10 (interleukin 10)
- IL13 (interleukin 13)
- PDE4B (phosphodiesterase 4B)

Gene list: rolipram CTD 00007371
